microRNA set: BZW1
Species: Homo sapiens
Database: miEAA, NPInter mature

microRNAs (59):
- hsa-miR-1226-3p
- hsa-miR-126-3p
- hsa-miR-1278
- hsa-miR-1284
- hsa-miR-1297
- hsa-miR-1305
- hsa-miR-138-2-3p
- hsa-miR-149-3p
- hsa-miR-153-3p
- hsa-miR-154-3p
- hsa-miR-183-3p
- hsa-miR-1911-3p
- hsa-miR-198
- hsa-miR-19a-3p
- hsa-miR-19b-1-5p
- hsa-miR-19b-2-5p
- hsa-miR-205-3p
- hsa-miR-20a-3p
- hsa-miR-2115-3p
- hsa-miR-217-5p
- hsa-miR-222-3p
- hsa-miR-24-2-5p
- hsa-miR-25-3p
- hsa-miR-26a-2-3p
- hsa-miR-26b-3p
- hsa-miR-298
- hsa-miR-29b-2-5p
- hsa-miR-3065-3p
- hsa-miR-3144-3p
- hsa-miR-3180-3p
- hsa-miR-3187-3p
- hsa-miR-361-3p
- hsa-miR-373-3p
- hsa-miR-409-3p
- hsa-miR-4255
- hsa-miR-448
- hsa-miR-449b-3p
- hsa-miR-495-3p
- hsa-miR-502-3p
- hsa-miR-506-3p
- hsa-miR-508-3p
- hsa-miR-516a-3p
- hsa-miR-516b-3p
- hsa-miR-544a
- hsa-miR-556-3p
- hsa-miR-561-3p
- hsa-miR-574-3p
- hsa-miR-582-3p
- hsa-miR-607
- hsa-miR-616-3p
- hsa-miR-624-3p
- hsa-miR-625-3p
- hsa-miR-642a-5p
- hsa-miR-656-3p
- hsa-miR-671-3p
- hsa-miR-766-3p
- hsa-miR-875-3p
- hsa-miR-877-3p
- hsa-miR-888-3p
